Set: KIN2
Species: Saccharomyces cerevisiae
Database: YeastEnrichr library PPI Hubs BioGRID 2018
Set type: interaction partners of the named gene

Genes (118):
MTC5, UBP10, ADE17, AGE2, YLR345W, KDX1, CPR7, UBA1, SER1, YER079W, SEC9, CRM1, GLC7, LGE1, CDC28, YMR196W, DSN1, ATG19, GSF2, SSE1, VAC7, KEL1, SKG1, BUD14, PAA1,
ADE1, ATG34, CRZ1, SSE2, NPR3, KOG1, CDC4, BMH1, POL30, VPS55, ARG82, BUD4, CTH1, MCM2, IML1, SEH1, BOI1, FKS1, ZRG17, GIS4, UBP6, SEA4, SWE1, SRO7, FAM124A,
PUF2, PSH1, POP2, SET5, RIO2, SWI6, YDR239C, YIL171W, YJR056C, SHO1, HSP104, MIG1, SLT2, VHS2, KEL2, TEF4, HEK2, KSP1, RVS167, NCL1, NPR2, GCN2, EPO1, CDC11, ELM1,
BNI1, PXL1, YRB2, CLN3, CBK1, PEA2, IMA3, RHO3, IMA1, ISW1, YNR064C, RPB8, EFM5, KRE6, MIH1, TFC4, NET1, SFB2, RIM15, ACK1, CDC14, RTC1, CCR4, CMP2, YLR257W,
DHH1, GLO3, RGC1, ASK10, YPT32, FSH1, CKA2, STP3, ZRG8, PEX13, SSB1, SEC23, DOG1, BCK2, CMR2, MOB2, CRC1, CAR2
